# FIBROBLAST CELL LINE

Organism: Homo sapiens
Source: Enrichr library TISSUES Curated 2025
Set type: genes or proteins expressed in a tissue or cell type
Resource: https://tissues.jensenlab.org/Search

Genes (14):
ACOD1, ARID5A, EXOC4, FGFR1, GCLC, LTBP3, MTHFD1, SCFD1, SERPINF1, SFRP1, TNFRSF10B, TNFRSF10C, TNFRSF10D, TUBB
